# Granuloma

Organism: Rattus norvegicus
Source: Rat Genome Database disease ontology annotations
Evidence codes: IDA direct assay; IEP expression pattern; ISO sequence orthology

A relatively small nodular inflammatory lesion containing grouped mononuclear phagocytes, caused by infectious and noninfectious agents.

Genes annotated directly (4):
- Il4 (interleukin 4): treatment, IDA PMID:24372369
- Nod2 (nucleotide-binding oligomerization domain containing 2): ISO PMID:20679225
- Cma1 (chymase 1): IEP PMID:15723097
- Mif (macrophage migration inhibitory factor): IEP PMID:11126199

Further genes annotated to more specific terms (28):
Tlr9, Gdnf, Cxcl9, Ptpn11, Ccl4, Alk, Cbl, Ccl1, Stat3, Shoc2, Tlr3, Ranbp2, Ywhaz, Ccl26, Ccl22, Nras, Sos1, Il5, Cxcl10, Ppp1cb, Ccl2, Ccl11, Erf, Ccl17, Il13,
Gfra1, Vtn, Sod2

Identifier: DOID:9002019
Synonyms: Granulomas
Parent terms: is a lymphoproliferative syndrome; is a Pathologic Processes
Child terms with annotated genes: Churg-Strauss syndrome (6); Giant Cell Granuloma (7); Pyogenic Granuloma (2); Respiratory Tract Granuloma (12); Granuloma, Foreign-Body (1); Plasma Cell Granuloma (2)
